Relations of Homo sapiens PTBP3 in MSigDB transcription factor motif sets, through Pathway Commons

PTBP3 has its expression controlled by CDC5L; DDIT3; ETS1; FOXF2; GABPA; GABPB2; GTF2A1; GTF2A2; MAF; SP1; SPI1; YY1.